Organism: Homo sapiens
Source: Harmonizome dataset DISEASES Text-mining Gene-Disease Association Evidence Scores
Set type: disease
Association: gene-disease associations from automated text-mining of biomedical literature
Measurement: association by text-mining

Genes (7):
UBA52, PDYN, SERPINA1, KITLG, CMA1, LYZ, POMC

Set: cutaneous solitary mastocytoma
